Relations of Saccharomyces cerevisiae KRR1 in curated interaction databases, through Pathway Commons

KRR1 interacts with BMS1 (IntAct/BioGRID) [PMID 10684247, 11805826, 12150911, 16429126, 21724601]; CTR9 (IntAct) [PMID 10684247]; EMG1 (IntAct/BioGRID) [PMID 11805826, 12150911, 16429126]; ESF1 (IntAct/BioGRID) [PMID 15056729, 16429126]; FAF1 (IntAct/BioGRID) [PMID 15178413, 16762320, 24990943]; FCF1 (IntAct) [PMID 29054886]; GAR1 (IntAct) [PMID 16554755]; GBP2 (IntAct) [PMID 16429126]; GLE1 (IntAct) [PMID 10684247]; HAS1 (IntAct/BioGRID) [PMID 10684247, 12150911, 29054886]; IMD2 (IntAct) [PMID 16429126]; IMD3 (IntAct) [PMID 16429126]; IMP3 (IntAct/BioGRID) [PMID 11805826, 12150911, 16429126]; IMP4 (IntAct) [PMID 16429126]; KRI1 (IntAct/BioGRID) [PMID 11027267, 16429126, 16554755, 24990943]; LTV1 (IntAct) [PMID 16429126]; MCM6 (IntAct/BioGRID) [PMID 10688190]; MDR1 (BioGRID) [PMID 12150911]; NDC1 (IntAct) [PMID 10684247]; NHP2 (IntAct/BioGRID) [PMID 16554755]; NOB1 (IntAct) [PMID 16429126]; NOC4 (IntAct/BioGRID) [PMID 10684247, 11805826, 12150911, 16429126, 22431976, 28244370 and 1 more]; NOP10 (IntAct) [PMID 16554755]; NOP14 (IntAct/BioGRID) [PMID 10684247, 11805826, 12150911, 16429126, 29054886]; NOP16 (IntAct) [PMID 10684247].
KRR1 interacts with NOP56 (IntAct/BioGRID) [PMID 11805826, 12150911, 16429126]; NOP58 (IntAct/BioGRID) [PMID 16429126, 21558325]; NOP9 (IntAct) [PMID 29054886]; NSA2 (IntAct) [PMID 10684247]; NUP133 (IntAct) [PMID 10684247]; NUP188 (IntAct) [PMID 10684247]; NUP85 (IntAct) [PMID 10684247]; OLA1 (IntAct) [PMID 10684247]; ORC1 (BioGRID) [PMID 20595233]; PAB1 (BioGRID) [PMID 22836166]; PNO1 (IntAct) [PMID 10684247, 16429126]; PWP2 (IntAct/BioGRID) [PMID 11805826, 12150911, 16429126]; RCL1 (IntAct) [PMID 16429126]; RPF2 (IntAct/BioGRID) [PMID 21926967, 23788678]; RPL23A (BioGRID) [PMID 15094838]; RPL27A (IntAct) [PMID 16429126]; RPL28 (BioGRID) [PMID 15094838]; RPL30 (IntAct/BioGRID) [PMID 16429126]; RPL36A (IntAct) [PMID 16429126]; RPS13 (IntAct/BioGRID) [PMID 15094838, 16429126]; RPS17A (IntAct) [PMID 16429126]; RPS17B (IntAct) [PMID 16429126]; RPS20 (IntAct) [PMID 16429126]; RPS3 (IntAct/BioGRID) [PMID 12150911, 15094838, 16429126]; RPS5 (IntAct/BioGRID) [PMID 12150911, 15094838, 16429126].
KRR1 interacts with RRP12 (IntAct/BioGRID) [PMID 12150911, 16429126]; RRP36 (IntAct/BioGRID) [PMID 20038530, 29054886]; RRP9 (IntAct/BioGRID) [PMID 11805826, 12150911, 16429126]; SEN1 (IntAct) [PMID 18342605]; SNU13 (IntAct) [PMID 10684247]; SSA2 (IntAct) [PMID 16429126]; TIF1 (IntAct) [PMID 16429126]; TOM1 (IntAct/BioGRID) [PMID 11027267]; TSR1 (IntAct) [PMID 16429126]; UTP11 (IntAct) [PMID 29054886]; UTP15 (IntAct/BioGRID) [PMID 11805826, 12150911, 16429126]; UTP18 (IntAct) [PMID 16429126, 29054886]; UTP20 (IntAct/BioGRID) [PMID 11805826, 12150911, 16429126, 29054886]; UTP23 (IntAct) [PMID 29054886]; UTP4 (IntAct/BioGRID) [PMID 11805826, 12150911, 16429126, 22431976]; UTP6 (IntAct/BioGRID) [PMID 11805826, 12150911, 16429126, 29054886].